citrullinemia
Caenorhabditis elegans, Alliance of Genome Resources disease annotations

An inherited urea cycle disorder that involves the accumulation of ammonia and other toxic substances in the blood.

Identifier: DOID:9273
Synonyms: argininosuccinic acid synthase deficiency disease; argininosuccinic acid synthetase deficiency; Argininosuccinic Acid Synthetase Deficiency, Complete; Argininosuccinic Acid Synthetase Deficiency Disease; argininosuccinic acid synthetase deficiency disease, partial; argininosuccinic acid synthetase deficiency, partial
Parent terms: is a urea cycle disorder
Child terms with annotated genes: Citrullinemia Type 2 (1)
Evidence codes: IEA electronic annotation

Associated genes (4):
- argn-1 (Arginase): marker via orthology, IEA based on ARG1 (Hsa)
- K02F3.2 (putative calcium-binding mitochondrial carrier K02F3.2): implicated via orthology, IEA based on AGC1 (Sce), Slc25a13 (Mmu)
- slc-25A18.1 (Mitochondrial glutamate carrier 1): implicated via orthology, IEA based on AGC1 (Sce)
- T10F2.2 (Mitochondrial ornithine transporter 1): implicated via orthology, IEA based on SLC25A15 (Hsa)
